Organism: Caenorhabditis elegans
Source: WormEnrichr library GO Biological Process AutoRIF Predicted zscore
Set type: genes predicted for the term from their co-expression with genes already linked to it

Genes (200):
elli-1 qns-1 sel-5 gla-3 acs-13 egg-1 nos-1 pqn-20 Y53C10A.1 Y59A8B.21 egg-3 thum-1 hpo-40 K11H3.8 C06A1.4 ptc-1 C16A11.5 Y57A10A.31 gld-1 npp-7 F31F6.3 hrde-1 D1044.6 puf-8 ani-1
efa-6 cul-3 bath-19 duo-1 C16A11.3 puf-3 ztf-20 spe-39 C14B1.7 W06B4.1 bath-40 cpg-1 egg-2 lrg-1 lin-41 sqv-5 syx-18 ubxn-3 msh-6 chs-1 mrp-4 M04F3.5 bath-7 C09D4.4 smc-6
C27F2.7 apx-1 scav-2 gsox-1 C32D5.10 acl-8 gld-4 Y65A5A.2 memi-2 F31F6.1 spk-1 gfat-2 ima-2 C27D9.1 nemp-1 ZK637.6 ife-3 pod-1 M116.5 maco-1 T23H2.3 cyld-1 C17H12.2 Y41D4B.4 nmy-2
rnp-8 T19B4.5 polq-1 hat-1 dgk-4 vps-8 rskn-1 sup-17 F54E12.2 prg-2 cept-2 rrf-3 puf-11 smc-4 sep-1 F53F8.5 mip-2 slmp-1 C10G11.6 vbh-1 Y102A5C.5 chin-1 K09D9.12 Y53C12A.11 car-1
clk-2 nefr-1 H04D03.2 wrn-1 zyg-9 ppm-1.A dna-2 R119.1 dog-1 npp-6 him-1 gfat-1 gln-5 inpp-4B wdr-5.3 luc-7L3 K12D12.5 zwl-1 F33E11.3 rga-3 cgh-1 set-14 mex-1 F26F2.7 C01F1.6
ocrl-1 cyp-31A2 dro-1 mre-11 F45F2.10 rde-1 pup-2 bath-12 F52C6.3 memi-1 bath-14 puf-10 zim-3 sqv-2 C50F2.2 npp-14 perm-1 met-2 parp-1 cdc-48.1 memi-3 F54D10.4 angl-1 hum-2 cpg-2
sqv-1 Y43F11A.6 pygl-1 acly-2 F13B12.6 wago-1 M106.2 M01F1.8 sart-3 lat-1 exos-4.2 Y56A3A.16 R06C7.2 Y48G1BL.5 wee-1.3 R10H10.7 pipp-4P gtbp-1 plk-3 uba-2 rmh-1 W04A8.6 rict-1 par-3 C18H2.2
npp-9 ZK688.5 tbc-20 dgtr-1 htp-3 ubxn-6 cpar-1 kin-4 T09F3.2 T24D1.3 bath-11 rme-2 par-4 cye-1 herd-1 K03H1.11 cey-2 K05C4.4 K11H3.4 scc-3 cbd-1 msh-5 mut-7 kca-1 mlst-8

Gene set: mitochondrion disassembly (GO:0061726)
